Organism: Homo sapiens
Source: Gene Ontology annotations
Aspect: biological process
Evidence codes: IDA direct assay; IEA electronic annotation; ISS sequence or structural similarity

Genes annotated directly (9):
- BMP6 (bone morphogenetic protein 6): involved in, IDA PMID:11865031
- BMP4 (bone morphogenetic protein 4): involved in, IDA PMID:11865031
- MIR541 (microRNA 541): involved in, IEA
- NKX6-1 (NK6 homeobox 1): involved in, IEA
- CDK6 (cyclin dependent kinase 6): involved in, IDA PMID:20668294
- CDH2 (cadherin 2): involved in, ISS; IEA
- PDPK1 (3-phosphoinositide dependent protein kinase 1): involved in, IEA
- BMP5 (bone morphogenetic protein 5): involved in, IDA PMID:11865031
- DLL1 (delta like canonical Notch ligand 1): involved in, ISS; IEA

Complexes and other annotated entities (1):
- Hsa-Mir-541_pre stem-loop: involved in, IEA

Further genes annotated to more specific terms (1):
- RFX3 (regulatory factor X3)

GO term: type B pancreatic cell development
The process whose specific outcome is the progression of a type B pancreatic cell over time, from its formation to the mature structure. A type B pancreatic cell is a cell located towards center of the islets of Langerhans that secretes insulin.
Identifier: GO:0003323
Synonyms: pancreatic B cell development; pancreatic beta cell development
Parent terms: is a epithelial cell development; part of type B pancreatic cell differentiation
Child terms with annotated genes: type B pancreatic cell maturation (2)
